Relations of Homo sapiens ZNF268 in curated interaction databases, through Pathway Commons

ZNF268 interacts with COMMD8 (BioGRID) [PMID 33961781]; CUL3 (BioGRID) [PMID 35563538]; EDAR (BioGRID) [PMID 33961781]; KRT40 (BioGRID) [PMID 33961781]; MRFAP1L1 (BioGRID) [PMID 33961781]; OTUD3 (BioGRID) [PMID 33961781]; RBPJ (IntAct/BioGRID) [PMID 25609649, 26186194, 28514442, 33961781]; RNF208 (BioGRID) [PMID 31862882]; SLC31A1 (BioGRID) [PMID 33961781]; SLC9A8 (BioGRID) [PMID 33961781]; TRIM28 (IntAct/BioGRID) [PMID 28514442, 33961781, 35271311]; VBP1 (IntAct/BioGRID) [PMID 26496610].